PMC9051620-mmc6.xlsx-A H3K4me3 Subsets ESFnor-hyp-DiffBind UP ESFnor Hyp 41
Homo sapiens, Enrichr library Rummagene signatures

Study: PMC9051620
Set type: gene sets mined from supplementary tables of open-access papers
Resource: https://rummagene.com/

Labelled up (42):
PLXNA2 PPFIA4 FZD8 RHOU TGFBI ITGA11 AK4 CDH6 SLC22A15 GDF6 TMEM132B MGAT3 F2RL1 SERPINE2 ADRA2A TBC1D30 FMNL1 MAST4 RARRES2 ST6GAL1 ADM2 KCTD15 PALM CALB2 SLIT3
CAMK1D CRLF1 ADRA2C KCNG1 HDAC9 PPM1H MN1 PLXDC2 AK4P3 NRG1 VLDLR ASTN2 INHBB KCTD1 PRR15 ASNS ALDH5A1
